GO term: CTP salvage
Species: Caenorhabditis elegans
Database: Gene Ontology annotations
Description: Any process which produces cytidine 5'-triphosphate (CTP) from derivatives of it, without de novo synthesis.
Identifier: GO:0044211
Synonyms: CTP biosynthetic process via salvage pathway; cytidine 5'-triphosphate salvage
Parent terms: is a CTP biosynthetic process; is a pyrimidine ribonucleotide salvage
Aspect: biological process
Evidence codes: IEA electronic annotation

Genes annotated directly (2):
- B0001.4 (putative uridine-cytidine kinase;uridine/cytidine kinase): involved in, IEA
- F19B6.1 (Phosphoribosyltransferase domain-containing protein;Uridine kinase): involved in, IEA
